Organism: Bos taurus
Source: Gene Ontology annotations
Aspect: biological process
Evidence codes: IBA biological aspect of ancestor; IEA electronic annotation; ISS sequence or structural similarity

Genes annotated directly (3):
- SLC2A10 (solute carrier family 2 member 10): involved in, IBA
- SLC2A8 (solute carrier family 2 member 8): involved in, IBA; ISS
- SLC2A12 (solute carrier family 2 member 12): involved in, IBA

Genes annotated directly: involved in, IEA (6):
SLC45A1, LOC538810, SLC5A2, SLC5A1, SLC2A11, SLC2A9

Genes annotated directly: involved in, IEA; ISS (4):
SLC2A3, SLC2A2, SLC2A4, SLC2A1

Further genes annotated to more specific terms (9):
- DHRS7C (dehydrogenase/reductase 7C)
- RAB4B (RAB4B, member RAS oncogene family)
- SLC2A5 (solute carrier family 2 (facilitated glucose/fructose transporter), member 5)
- ZDHHC7 (zinc finger DHHC-type palmitoyltransferase 7)
- HNF1A (HNF1 homeobox A)
- SLC27A1 (solute carrier family 27 member 1)
- SLC5A4 (solute carrier family 5 member 4)
- INS (insulin)
- PDZK1IP1 (PDZK1 interacting protein 1)

GO term: D-glucose transmembrane transport
The process in which D-glucose is transported across a membrane.
Identifier: GO:1904659
Synonyms: glucose transmembrane transport
Parent terms: is a hexose transmembrane transport
Child terms with annotated genes: renal D-glucose absorption (3); D-glucose import across plasma membrane (17)
